Organism: Mus musculus
Source: miEAA, miRWalk GO mature

microRNAs (7):
mmu-miR-24-3p, mmu-miR-136-5p, mmu-miR-324-3p, mmu-miR-140-5p, mmu-miR-7b-5p, mmu-miR-23b-3p, mmu-miR-27b-3p

microRNA set: GO0016202 regulation of striated muscle tissue development
